microRNA set: GO0002125 maternal aggressive behavior
Species: Homo sapiens
Database: miEAA, miRWalk GO mature

microRNAs (2):
hsa-miR-16-5p, hsa-miR-335-5p
